Transcription factor: ZFP28 (ZFP28 zinc finger protein)
Species: Homo sapiens
Database: ChEA3 tissue library, pancreas
Content: genes co-expressed with the factor in samples of this tissue

Co-expressed genes (300):
BRAF, UBR3, MAP3K2, GPRASP3, SMAD4, MAP2, KLHDC10, PDZD8, AFF1, UFL1, ZNF510, LONRF2, SEC24D, TMEM170B, TNKS, MFSD6, AFF4, ATP6V1B2, PJA2, ATMIN, EPB41L3, IDS, RAB39B, CAPN7, FHIP2A,
USP38, ZFP3, PAFAH1B1, MTMR3, CSDE1, TNKS2, RPS6KA3, ZNF175, EPC2, NR3C2, BPNT2, SYT11, HIPK1, XPR1, ELL2, AKAP11, GABRB3, FRS2, LIG4, WAC, TAPT1, FOXO1, IL6ST, UBL3, RCAN3,
EPM2AIP1, SOS2, FBXO30, DNAJC6, ZNF25, KIAA0232, SEC24B, ZMYND11, GPRASP1, G3BP2, FNIP2, PTBP3, ARPP19, SAMTOR, ECPAS, AFTPH, USP34, SERINC1, UBE2D3, VWA5A, SLC23A2, DCAF10, MACO1, PPP2CB, PRDM4,
KIAA0319, NCOA1, FBXO25, VPS54, ZNF24, THAP5, ZNF654, METTL14, TAB2, FEM1B, ATG2B, CDS2, GGA2, LZTFL1, LRRC4, RNF6, BBS12, ZBTB6, ZDHHC21, TBC1D9, HIPK3, DENND6A, FOXJ3, JAZF1, KCND3,
RCAN2, FAM47E-STBD1, SNX25, TMOD2, CLGN, SIK3, UBE2J1, AP1G1, TOX, TMOD1, SLC7A2, RAPH1, GOLM2, TUNAR, DPP8, RYBP, ST8SIA3, ARCN1, SPOPL, LONRF1, CREB3L2, VPS37A, GDAP1, NRCAM, SENP6,
GSK3B, ARMCX4, STXBP5L, TMEM167B, SUCO, BLTP1, KIAA0408, SCARB2, DOP1A, PCM1, KIF5A, ENPP2, ATOSA, EAF1, ARL15, ZRANB1, LYSMD3, GCNT4, MARK1, FAM135A, SYNJ1, ARHGEF12, GPRASP2, PAM, WDR47,
TRAF6, RNF180, KDM4C, SLC25A46, RAB3GAP2, MTMR7, DDHD2, DYNLL2, CPEB4, CIPC, TMEM178B, MED23, TMX4, THUMPD3, HCFC2, WDFY3, MYO1B, CCDC47, SETBP1, YPEL2, MIGA1, TMED8, SNX13, TMEM200A, SPIRE1,
CYLD, ZBTB21, APC, BLTP3B, PPP1CB, CEP120, ZKSCAN7, RAB3GAP1, MTMR6, MID2, CERKL, ZNF197, USP47, GLIS3, ANKRD34C, KLHL2, MEGF9, RAB33B, LATS1, ENPP4, CPE, PRKAR1A, TRIM23, SOCS5, C9orf72,
ZFYVE9, KIF5C, UBQLN1, CREBL2, RAB11FIP2, PKD2, SESN1, PLEKHF2, FNDC3A, STXBP5, IPMK, FMN2, SYT4, PARM1, NUDT12, BICRAL, SMAD5, USP30, PNMA8A, AMIGO1, HLF, PELI2, ZC3H12C, CNOT7, PPP3CB,
RBM18, SCG2, RPRD1A, SCAF8, CLCN3, HIVEP2, PKIA, UNC119B, SLC4A10, ZNF800, SNAP91, PPM1A, TDRP, TRAPPC8, ZDHHC2, HECTD2, PEX5, RP11-382A20.3, GPRIN3, MSANTD4, HS6ST3, RGL1, PLEKHM3, PUM2, JAK1,
RELCH, DENND11, ENAM, MEF2A, KDM7A, NLGN1, NAP1L2, NCKAP1, TTBK2, VEZF1, KIDINS220, UNC13A, PPM1L, ARFGEF3, FAM169A, SLC71A1, SEPTIN3, SSR1, COBLL1, ZHX1, STAM2, CYB561D1, NAPB, NR1D2, TOP2B,
PCMTD2, SECISBP2L, RANBP2, MAGEE1, HMGCLL1, ATF6, EIF4E3, BACE1, RGS7, UTP3, BTBD3, ATF2, NR2C2, MAP1B, MEI4, EDIL3, SYN1, ELAPOR1, AGFG1, APPL1, NR3C1, RSBN1, ANKH, PCDHGA2, ZXDA
